Gene set: Retinoblastoma
Species: Homo sapiens
Database: Enrichr library DisGeNET
Set type: genes associated with a disease
Resource: https://www.disgenet.org

Genes (538):
AANAT, ABCA4, ABCB1, ABCB6, ABCE1, ABCG2, ABL1, ACKR3, ACTB, ACY1, AD12, ADCYAP1, ADCYAP1R1, ADRA1A, ADRA2B, AIPL1, AKAP12, AKT1, ALK, ANOS1, APC, APEX1, APRT, ARHGAP24, ARHGEF1,
ARID3B, ARID4A, ARID4B, ARNT, ARR3, ASMT, ATG5, ATM, ATR, BAG1, BAX, BBC3, BCL2, BCL3, BCOR, BCORL1, BDNF, BECN1, BGN, BIRC3, BIRC5, BMI1, BMP4, BNIP3, BRAF,
BRCA1, BRCA2, BRD2, BRS3, CA9, CALM1, CALM2, CALM3, CAMKMT, CASK, CASP3, CASP5, CASP8, CAV1, CBX1, CCAT1, CCL2, CCNB1, CCND1, CCND3, CCNDBP1, CCNE1, CCNG1, CD274, CD40,
CD40LG, CD44, CDC25A, CDC25B, CDC25C, CDH11, CDH13, CDH17, CDK1, CDK2, CDK4, CDK5, CDK5R1, CDK6, CDKN1A, CDKN1B, CDKN1C, CDKN2A, CDKN2B, CDKN2C, CDKN2D, CDKN3, CDX1, CEACAM3, CEACAM5,
CEACAM7, CEBPD, CEP57, CETN2, CHEK1, CHEK2, CHRM3, CHRM5, CIB1, CINP, CLLS2, COMMD3-BMI1, COPS5, CRB1, CRH, CRHR1, CRHR2, CRX, CRYAB, CSF2, CTCF, CTNNB1, CUL2, CUX1, CXADR,
CXCR6, DAB1, DCC, DCN, DCT, DCTN6, DDIT3, DDX1, DDX3X, DDX41, DDX5, DDX53, DEK, DHFR, DICER1, DNMT1, DUSP2, E2F1, E2F3, E2F4, EBP, EDNRA, EFNA2, EGFR, EI24,
ELF1, ELK3, ELN, ELOF1, ENDO1, ENDOG, EP400, EPCAM, EPHB1, EPHB2, ERBB2, ESD, ESR1, ESR2, EVPL, EWSR1, EXO1, EZH2, F9, FADD, FANCB, FAP, FAS, FASN, FBRS,
FBXO8, FGF1, FGFR1, FGFR3, FOLH1B, FOS, FOXM1, FOXO1, FOXO3, FOXO4, FUT7, GATA1, GJA3, GLB1, GPC6, GPI, GPR42, GRB10, GRK3, GSTK1, H1-0, H19, H2AX, HCLS1, HDAC1,
HDAC9, HDGF, HELLS, HIC1, HIF1A, HLA-A, HLA-B, HLA-C, HMGA2, HMGB1, HPGDS, HRAS, HSF1, HSP90AA1, HSPA4, HTR2A, ICAM1, ID2, IFI27, IFNB1, IGF1, IGF2R, IGFBP2, IGHV1-12, IL1A,
IL1B, IL23A, IL24, IL2RB, IL3, IL31, IL6, ILK, INHBE, INSM1, INTS6, IRS1, ITSN2, KDM4A, KDM5A, KDM6A, KDR, KHSRP, KIF13A, KIF14, KIT, KLF6, KLHL27, KMT2D, KPNA2,
KRAS, KRIT1, KRT8, LCP1, LDHA, LEP, LIN28A, LIN9, LINC01194, LINC02210-CRHR1, LIPG, LMNA, LMO2, LMO7, LPAR2, LY9, MAD2L1, MAP2K7, MAPK1, MAPK8, MBD2, MCL1, MCM2, MDM2, MDM4,
MED4-AS1, MEFV, MEG3, MGMT, MIB1, MICE, MIR106A, MIR106B, MIR125A, MIR130B, MIR137, MIR145, MIR17, MIR17HG, MIR181C, MIR183, MIR18A, MIR191, MIR19B1, MIR203A, MIR204, MIR21, MIR215, MIR320A, MIR34A,
MIR34B, MIR365B, MIR382, MIR449A, MIR491, MIR613, MIR675, MIRLET7B, MKI67, MKKS, MLH1, MMP11, MMP3, MMP9, MMUT, MRPL28, MRTFA, MSH2, MT-CO2, MTAP, MTDH, MTHFR, MTOR, MTR, MTTP,
MXI1, MYBL2, MYC, MYCL, MYCN, MYOD1, MZB1, NCAM1, NEDD9, NEK7, NEUROG1, NF1, NFKB1, NFKB2, NGF, NME1, NOL7, NOLC1, NOS2, NOVA2, NPM1, NR4A2, NTRK1, NUP153, NUP205,
NXT1, OAT, OTUD4, OTX2, PANDAR, PAX6, PCNA, PDK1, PGPEP1, PIAS4, PIK3CA, PIK3CB, PIK3CD, PIK3CG, PIK3R3, PIWIL4, PLAG1, PLAU, PLK1, POLD1, POMC, POTEF, PPARD, PPARG, PPM1D,
PPM1K, PRAP1, PRB1, PRB2, PRDM1, PRDM16, PRDM2, PRMT5, PROM1, PSG2, PSIP1, PSMD9, PSMG1, PTEN, PTGES3, PTGS2, RAB3GAP1, RAF1, RARA, RASGRF1, RASSF1, RB1, RB1CC1, RBBP4, RBBP6,
RBBP7, RBBP8, RBBP9, RBL1, RBL2, RBM45, RBP1, RBP2, RBP3, RCVRN, RECQL4, REG1A, REL, RELN, RET, RFC1, RGCC, RHO, RIMS2, RNASE3, RNF40, RPE, RPL34, RRAS, RTEL1,
RUNX2, RUNX3, S100A4, SAI1, SATB1, SCGB3A1, SCYL1, SEMA3B, SEMA6A, SERPINF1, SGSM3, SH2B1, SHH, SIGLEC7, SIN3A, SKP2, SLC12A9, SLC19A1, SLC5A5, SLC6A2, SLCO6A1, SLU7, SMAD2, SMAD3, SMAD4,
SMARCA1, SMARCA4, SMARCB1, SMURF2, SNCG, SOD1, SOST, SOX2, SOX4, SP1, SRC, SRGAP2, SST, SSTR4, STAT3, STC1, STC2, STMN1, SUB1, SUCLA2, SUV39H1, SYK, TACR1, TAFAZZIN, TBCEL,
TBPL2, TBX1, TBX5, TCHP, TERT, TFAP2A, TFAP2B, TFDP1, TFDP2, TFE3, TFEB, TFF1, TFF2, TFF3, TG, TGFB1, TGFBI, TGFBR2, THBS1, THY1, TIAM1, TICAM2, TIGAR, TMED10, TMED7,
TMED7-TICAM2, TNF, TNFRSF1B, TNFSF10, TP53, TP73, TPM3, TPO, TPT1, TRIM27, TRIM59, TRIP11, TRPA1, TRPM7, TRPM8, TRPV1, TSC1, TSC2, TYMS, TYR, UBE2B, UBE2C, UHRF1, VDR, VEGFA,
VHL, VRK1, WEE1, WNT1, WT1, WWTR1, XRCC1, XRS, ZBTB5, ZFP1, ZHX2, ZNF266, ZNRD2
